# Distal arthrogryposis type 5D ORPHA:329457

Organism: Homo sapiens
Source: Enrichr library Orphanet Augmented 2021
Set type: genes associated with a disease
Resource: http://www.orphadata.org/

Genes (101):
ABCC8 ART5 ASPNAT B4GALNT4 BRSK2 BTBD17 C2CD4C CACNA1H CACNG4 CACNG5 CAMKV CBLN1 CCDC177 CCDC92B CCKBR CENPVL1 CERS1 CHRNA3 CHRNA4 CHST8 CKB CNTFR COL25A1 COL26A1 COL2A1
CRABP1 CRMP1 DIO3 DPYSL5 ECEL1 EFNA2 EFNB3 EMILIN3 EPHA7 EPHA8 FBLL1 FBN3 FOXN4 GAL3ST3 GAP43 GPR50 HCN4 HMGCLL1 HS6ST2 IGDCC3 IGFBPL1 INA INSM1 IRS4 JPH3
KCNB2 KCNQ2 KIF1A KIF26A LINGO1 LMO1 MAGEL2 MAPK4 MARK1 MPP2 MSI1 MYCN MYO3A NKAIN1 NPTX2 NUDT10 OTX2 PCDH8 PHF21B PKDCC PODXL2 PRSS56 RASL10B RCOR2 RHBDL3
RIMS4 RND2 RPRM SALL3 SEMA5B SH3GL2 SLC35F1 SLC7A3 SMTNL2 SOX3 SPSB4 ST8SIA2 STOX2 SULT4A1 SYT6 TMEM178B TMEM179 TMEM200C TMEM59L TUBB2B WNK2 ZCCHC12 ZDHHC22 ZIC3 ZIC5
ZNF423
